GO term: netrin receptor activity
Species: Canis lupus familiaris
Database: Gene Ontology annotations
Description: Combining with a netrin signal and transmitting the signal from one side of the membrane to the other to initiate a change in cell activity.
Identifier: GO:0005042
Parent terms: is a transmembrane signaling receptor activity
Aspect: molecular function
Evidence codes: IBA biological aspect of ancestor; IEA electronic annotation

Genes annotated directly (5):
- UNC5A (unc-5 netrin receptor A): enables, IEA
- UNC5B (unc-5 netrin receptor B): enables, IEA; IBA
- UNC5C (unc-5 netrin receptor C): enables, IEA
- UNC5CL (unc-5 family C-terminal like): enables, IEA; IBA
- UNC5D (unc-5 netrin receptor D): enables, IEA
